Cell type: Immune cells, Spleen
Species: Homo sapiens
Database: singleCellBase
Subtypes: CD34 progenitors
Papers: scRNA-seq assessment of the Human lung, spleen, and esophagus tissue stability after cold preservation | Identification of pathogenic TRAIL-expressing innate immune cells during HIV-1 infection in Humanized Mouse by scRNA-Seq
Tissue: Spleen

Markers, PMID 31892341 (1):
PTPRC

Markers, PMID 32406872 (1):
CD34
